odontogenesis of dentin-containing tooth (GO:0042475)
Mus musculus, miEAA, GO Annotations indirect mature

microRNAs (174):
mmu-let-7a-5p, mmu-let-7b-5p, mmu-let-7c-5p, mmu-let-7d-5p, mmu-let-7e-5p, mmu-let-7f-5p, mmu-let-7g-5p, mmu-let-7i-5p, mmu-miR-106b-5p, mmu-miR-10a-5p, mmu-miR-1188-5p, mmu-miR-1191a, mmu-miR-1195, mmu-miR-1197-3p, mmu-miR-1199-5p, mmu-miR-122-5p, mmu-miR-124-3p, mmu-miR-124-5p, mmu-miR-125a-5p, mmu-miR-125b-5p, mmu-miR-1264-3p, mmu-miR-126a-5p, mmu-miR-129-5p, mmu-miR-133a-3p, mmu-miR-138-5p,
mmu-miR-139-5p, mmu-miR-144-3p, mmu-miR-146a-3p, mmu-miR-146a-5p, mmu-miR-150-5p, mmu-miR-155-5p, mmu-miR-15a-5p, mmu-miR-15b-5p, mmu-miR-16-5p, mmu-miR-17-5p, mmu-miR-181a-5p, mmu-miR-182-5p, mmu-miR-183-5p, mmu-miR-185-5p, mmu-miR-1894-5p, mmu-miR-1897-5p, mmu-miR-1907, mmu-miR-1912-3p, mmu-miR-1929-5p, mmu-miR-1941-5p, mmu-miR-1943-5p, mmu-miR-1948-3p, mmu-miR-1958, mmu-miR-195a-5p, mmu-miR-1961,
mmu-miR-1968-5p, mmu-miR-1971, mmu-miR-1981-5p, mmu-miR-19a-3p, mmu-miR-19b-3p, mmu-miR-1a-3p, mmu-miR-1b-5p, mmu-miR-200a-3p, mmu-miR-202-3p, mmu-miR-203-3p, mmu-miR-203-5p, mmu-miR-204-5p, mmu-miR-208a-5p, mmu-miR-20a-5p, mmu-miR-210-3p, mmu-miR-211-5p, mmu-miR-219a-5p, mmu-miR-223-3p, mmu-miR-23a-3p, mmu-miR-24-3p, mmu-miR-26a-5p, mmu-miR-26b-5p, mmu-miR-27a-3p, mmu-miR-2861, mmu-miR-29b-3p,
mmu-miR-3061-3p, mmu-miR-3067-5p, mmu-miR-3071-5p, mmu-miR-3072-3p, mmu-miR-3082-3p, mmu-miR-3089-5p, mmu-miR-3093-5p, mmu-miR-30e-5p, mmu-miR-31-5p, mmu-miR-3101-5p, mmu-miR-3102-3p, mmu-miR-3102-5p, mmu-miR-322-5p, mmu-miR-324-3p, mmu-miR-324-5p, mmu-miR-326-3p, mmu-miR-329-3p, mmu-miR-338-3p, mmu-miR-338-5p, mmu-miR-340-5p, mmu-miR-344-3p, mmu-miR-344c-3p, mmu-miR-344d-3p, mmu-miR-344e-3p, mmu-miR-3473a,
mmu-miR-3473c, mmu-miR-34a-3p, mmu-miR-34a-5p, mmu-miR-34c-5p, mmu-miR-362-3p, mmu-miR-362-5p, mmu-miR-363-3p, mmu-miR-374b-5p, mmu-miR-378b, mmu-miR-3963, mmu-miR-3971, mmu-miR-410-3p, mmu-miR-425-5p, mmu-miR-434-3p, mmu-miR-449a-5p, mmu-miR-455-3p, mmu-miR-466b-3p, mmu-miR-466c-3p, mmu-miR-466d-5p, mmu-miR-466f, mmu-miR-466f-3p, mmu-miR-466h-5p, mmu-miR-466i-3p, mmu-miR-466i-5p, mmu-miR-466j,
mmu-miR-466k, mmu-miR-466l-5p, mmu-miR-466m-3p, mmu-miR-466m-5p, mmu-miR-466n-5p, mmu-miR-466o-3p, mmu-miR-466p-3p, mmu-miR-466q, mmu-miR-467a-5p, mmu-miR-467e-5p, mmu-miR-467g, mmu-miR-467h, mmu-miR-497a-5p, mmu-miR-500-3p, mmu-miR-501-3p, mmu-miR-501-5p, mmu-miR-503-5p, mmu-miR-5046, mmu-miR-5098, mmu-miR-5101, mmu-miR-5127, mmu-miR-5129-5p, mmu-miR-541-5p, mmu-miR-546, mmu-miR-547-3p,
mmu-miR-582-5p, mmu-miR-654-3p, mmu-miR-654-5p, mmu-miR-669a-3-3p, mmu-miR-669a-3p, mmu-miR-669m-5p, mmu-miR-669n, mmu-miR-669o-3p, mmu-miR-680, mmu-miR-687, mmu-miR-690, mmu-miR-693-3p, mmu-miR-694, mmu-miR-703, mmu-miR-713, mmu-miR-741-3p, mmu-miR-758-3p, mmu-miR-7b-5p, mmu-miR-876-5p, mmu-miR-878-5p, mmu-miR-882, mmu-miR-9-5p, mmu-miR-92a-3p, mmu-miR-98-5p
